Human immunodeficiency virus type 1 (SF33 ISOLATE): curated Gene Ontology annotations
Source: UniProt-GOA
Evidence codes: ISS sequence or structural similarity

host cell plasma membrane (cellular component, GO:0020002)
- env (Envelope glycoprotein gp160): located in, ISS

clathrin-dependent endocytosis of virus by host cell (biological process, GO:0075512)
- env: involved in, ISS

fusion of virus membrane with host plasma membrane (biological process, GO:0019064)
- env: involved in, ISS

viral protein processing (biological process, GO:0019082)
- env: involved in, ISS

virion attachment to host cell (biological process, GO:0019062)
- env: involved in, ISS
